# Cathepsins (CTS)

Organism: Homo sapiens
Source: HGNC gene groups

Cathepsins ( Ancient Greek kata- 'down' and hepsein 'boil'; abbreviated CTS ) are proteases ( enzymes that degrades proteins) found in all animals as well as other organisms. There are approximately a dozen members of this family, which are distinguished by their structure, catalytic mechanism, and which proteins they cleave. Most of the members become activated at the low pH found in lysosomes. Thus, the activity of this family lies almost entirely within those organelles. There are, however, exceptions such as cathepsin K, which works extracellularly after secretion by osteoclasts in bone resorption.  Cathepsins have a vital role in mammalian cellular turnover, e.g. bone resorption. They degrade polypeptides and are distinguished by their substrate specificities.

Members (15):
CTSO CTSE CTSL CTSK CTSV CTSZ CTSB CTSD CTSA CTSS CTSW CTSC CTSG CTSH CTSF

Identifier: HGNC group 470
Parent terms: subgroup of Peptidase family C1
